Gene set: atrioventricular valve development
Species: Homo sapiens
Database: Harmonizome dataset GO Biological Process Annotations 2025
Description: The progression of the atrioventricular valve over time, from its formation to the mature structure. (Gene Ontology, GO_0003171)
Link: http://amigo.geneontology.org/amigo/term/GO:0003171
Set type: biological process
Association: gene-biological process associations from curated gene annotations
Measurement: association by literature curation

Genes (14):
SLIT3, BMP2, TBX20, HEYL, BMPR1A, APLNR, ZFPM1, NOTCH1, TGFB2, BMPR2, TGFBR2, GJA5, MDM4, ACVR1
